# ZNF830 (zinc finger protein 830)

Organism: Homo sapiens
Source: ChEA3 tissue library, muscle
Content: genes co-expressed with the factor in samples of this tissue

Co-expressed genes (300):
EAPP, CDC26, EEF1AKMT1, YAE1, CRIPT, CENPS, MED31, SS18L2, RPL26L1, FRG1, RP11-305M3.2, RBIS, LSM3, DPY30, AK6, RPL36AL, TMEM60, NRBF2, C2orf76, TRAPPC2B, CKLF, LY96, LSM5, TAF12, COMMD6,
THYN1, PFDN4, PIERCE2, RPP21, FAM133DP, RPLP1P6, RP11-471B18.1, HIKESHI, NDUFC2-KCTD14, NACA2, CDK7, FRG1BP, RNF113A, RPL6P27, FTLP3, METTL18, RPL3P4, SF3B6, PTS, DUSP11, PSMC1P5, RP11-572P18.1, RPS18P12, POLR2K, AC092155.1,
RPL34, RPL21P131, MRPL51, ENY2, PSMG2, RP11-214O14.1, NACA3P, TRMT112, PFDN5, RP11-289K10.1, RPL21P10, AL592183.1, NDUFAF2, OSTCP1, RPLP1, RP11-247I13.3, RPL18AP3, TOMM5, CD58, RPS3AP47, CSTA, AC006445.7, RP11-244J10.1, SRP19, RP11-77G22.2,
RPL32P29, AC006386.1, AC012005.1, RP11-452N17.1, RPL26P19, RPS18P6, ALG5, RPS12P26, MRPS36P1, RP11-267J23.1, CTD-3236F5.1, RP11-692N5.2, RP4-612B18.1, RP11-25I15.1, AC093142.2, GGCT, RP11-112J1.1, LSM6, RP11-570G20.1, RPL23AP38, CTB-1048E9.7, RPL34P27, RPS3P6, FRG1CP, RPL3P8,
RPS27P23, RP11-587D21.1, RP11-169K16.8, RP11-133K1.1, FTLP2, RPL21P4, RPL5P8, CTD-2061E19.1, RP1-102E24.1, RP11-30K9.1, COX7A2L, RP11-234A1.1, RPLP1P11, RP4-756H11.5, RPS19, RPS19P3, RP11-346C16.4, RP11-203F10.6, RP11-120J4.1, PHAX, RP11-624L12.1, RPL7P16, RPL36AP40, RNF181, RPS12,
WASHC3, BPGM, IER3IP1, RPL34P31, RP1-40G4P.1, RP3-406A7.3, CTD-2287O16.1, RPL34P34, AC005480.1, RP1-181J22.1, NOP10, CFAP300, CWC25, RP11-546B8.5, RP11-235D19.2, RP11-314A20.1, RP11-389O22.4, RPL35P9, RPL34P18, AC002075.4, RPS18P9, NGDN, RP11-34P1.2, RP11-151F5.2, RP11-466F5.3,
RP11-118F2.2, RPL21P7, RPL18AP16, RP11-20O24.1, RPL21P126, CTC-232P5.4, CTD-3035D6.1, RPL21P33, TMA7, RPL7P24, RP3-423B22.5, THAP1, ZCRB1, RP11-7F17.1, RP11-613M5.2, RP1-249H1.3, SEM1, RPS15AP11, EEF1E1, CTB-63M22.1, RPL19P21, RPL12P15, TMEM216, RP11-458F8.3, RPS4XP22,
BNIP1, RP11-383G10.3, RP1-182O16.1, RP4-612B15.2, ADPRM, CTB-88F18.3, RPL3P3, MRPL21, RP11-466F5.9, RPL7P12, RP3-476K8.4, RPL3P7, RPL12P1, RPS14, DGUOK, RPL21P18, DNAJC19P9, DCTN6, DNAJC25-GNG10, RP11-216N21.2, RP11-405L18.4, RPS18P13, RP1-228H13.1, RPL15P3, ISY1,
EXOSC1, TMEM14A, RP11-9D8.1, PIN4, RP11-496H15.2, IFT43, RP11-134E15.2, KRT10-AS1, MRPS14, RP11-347C18.1, RP11-85G20.2, THOC7, FRG1JP, RPL26P37, ZBTB8OSP2, PTRHD1, CCDC59, SEC61G, CENPS-CORT, RP11-94D20.1, RP11-220D10.1, RPS13, RP11-57C19.2, RP11-353H3.1, COX6B1P4,
RP11-112N23.1, RP11-69L16.5, RPL17P22, EEF1A1P41, SDF2, TECRP1, CTC-209L16.1, RP11-302I18.1, MRPS21, RP11-336N8.3, RPL34P6, CFAP36, RP11-586D5.3, AC025750.5, CCDC174, THUMPD2, RPL12P17, MRPS18C, ACP1, RP11-16F15.2, RPL31P3, DAD1, AC017079.4, RPS3AP5, RBM34,
RP11-555K12.1, SLIRP, RP11-296O14.1, ZCCHC17, RPL12P12, RP11-416H1.1, MORN2, CTD-2014B16.2, SKIC8, AC005262.4, RPL37P6, POP5, RP11-665C16.9, RP11-302B13.1, AC009474.2, ATG3, RP11-83M16.3, ANAPC10, CFAP96, RP11-445N18.3, FAM229B, RP11-10G12.1, RPL17P51, SNRPFP1, RPL21P17,
SPESP1, RP3-393E18.1, RPL35AP33, RPS12P23, AC017080.1, CIRSR, RP13-235E23.1, PPIL3, RP11-613F7.1, AC020983.5, C9orf78, AC004453.8, GLRX2, RP11-48B14.1, C19orf53, RP11-560I19.2, CARD16, RPL21P120, CTC-458A3.1, SLC66A1LP, PSENEN, RPL21P111, TMEM35B, AP000281.1, NOL7
